Organism: Drosophila melanogaster
Source: Gene Ontology annotations
Aspect: molecular function
Evidence codes: IBA biological aspect of ancestor; IDA direct assay; IEA electronic annotation; ISM sequence model; ISS sequence or structural similarity; NAS non-traceable author statement; TAS traceable author statement

Genes annotated directly (17):
- Mcm7 (Minichromosome maintenance 7): contributes to, ISS | enables, IBA
- Nt5c (5' nucleotidase C): enables, ISS
- Dp1 (Dodeca-satellite-binding protein 1): enables, IDA PMID:10393197; IDA PMID:10805729; TAS PMID:15380087
- Mcm6 (Minichromosome maintenance 6): contributes to, ISS | enables, IBA
- hdm (hold'em): enables, ISM PMID:18957705
- RecQ4 (RecQ4 helicase): enables, IDA PMID:19759018
- Jasper (JIL-1 anchoring and stabilizing protein): enables, IDA PMID:40089621
- TBPH (TAR DNA-binding protein-43 homolog): enables, IDA PMID:15826655
- RPA1 (Replication protein A1): enables, IDA PMID:8494903
- mtDNA-helicase (mitochondrial DNA helicase): enables, IDA PMID:25023283; IEA; ISS; IBA
- Ssb-c31a (Single stranded-binding protein c31A): enables, IDA PMID:8559667
- Dsp1 (Dorsal switch protein 1): enables, NAS PMID:8072548
- Tdrd3 (Tudor domain containing 3): enables, IDA PMID:27582462
- mtSSB (mitochondrial single stranded DNA-binding protein): enables, IDA PMID:14754882; IDA PMID:26446790; IDA PMID:8206370; IEA; 2 more
- CG5181 (uncharacterized protein): enables, ISS
- Pep (Protein on ecdysone puffs): enables, IDA PMID:8355684
- Hrb27C (Heterogeneous nuclear ribonucleoprotein at 27C): enables, IDA PMID:1730753

Genes annotated directly: enables, IEA; IBA (4):
Mcm10, CG11986, spn-A, mei-9

Genes annotated directly: enables, IEA (5):
- mh (maternal haploid)
- mus201 (mutagen-sensitive 201)
- Polr3C (RNA polymerase III subunit C)
- Ssdp
- trsn (translin)

Genes annotated directly: enables, IBA (17):
PolA1 dpa SMC6 SMC5 Mcm3 RPA2 Lon Aptx Mcm5 Rad51D rec gkt Ercc1 spn-D Cdc45 Mcm2 RPA3

Complexes and other annotated entities (5):
- CMG helicase complex: enables, IDA PMID:31484077
- DNA polymerase alpha:primase complex: enables, IDA PMID:2128488
- MCM complex: enables, NAS PMID:21378962
- MTV complex: enables, IDA PMID:27835648
- TDRD3-TOP3B type IA topoisomerase complex: enables, NAS PMID:27582462

Further genes annotated to more specific terms (6):
- Blm (Bloom syndrome helicase)
- Marcal1 (Marcal1)
- rad50 (rad50)
- tea (telomere ends associated)
- ver (verrocchio)
- moi (modigliani)

GO term: single-stranded DNA binding
Binding to single-stranded DNA.
Identifier: GO:0003697
Synonyms: ssDNA binding
Parent terms: is a DNA binding
Child terms with annotated genes: sequence-specific single stranded DNA binding (6); DNA/DNA annealing activity (3)
